microRNA set: GO0008146 sulfotransferase activity
Species: Homo sapiens
Database: miEAA, miRWalk GO mature

microRNAs (14):
hsa-let-7e-5p, hsa-miR-1-3p, hsa-miR-122-5p, hsa-miR-124-3p, hsa-miR-1296-5p, hsa-miR-152-3p, hsa-miR-24-3p, hsa-miR-26b-5p, hsa-miR-335-5p, hsa-miR-615-3p, hsa-miR-631, hsa-miR-7-5p, hsa-miR-92a-3p, hsa-miR-98-5p
